# PD229591

Organism: Homo sapiens
Source: Probes & Drugs

Targets (4):
- TP53 (tumor protein p53): biochemical pActivity 5.4
- MAPT (microtubule associated protein tau): biochemical pActivity 4.65
- RXFP1 (relaxin family peptide receptor 1): biochemical pActivity 4.85
- THRB (thyroid hormone receptor beta): biochemical pActivity 8.0
